Organism: Mus musculus
Source: Mouse Genome Informatics, Mammalian Phenotype annotations of single-gene genotypes

Genes whose perturbation gives this phenotype (5):
- Slc3a1 (solute carrier family 3, member 1): Slc3a1<pbl>/Slc3a1<pbl> PMID:12923163
- Slc16a10 (solute carrier family 16 (monocarboxylic acid transporters), member 10): Slc16a10<m1Ingm>/Slc16a10<m1Ingm> PMID:23045339
- Gamt (guanidinoacetate methyltransferase): Gamt<tm1Isb>/Gamt<tm1Isb> PMID:15028668
- Bcat2 (branched chain aminotransferase 2, mitochondrial): Bcat2<tm1.2Clyn>/Bcat2<tm1.2Clyn> PMID:17767905
- Gatm (glycine amidinotransferase (L-arginine:glycine amidinotransferase)): Gatm<tm1.1Isb>/Gatm<tm1.1Isb> PMID:23026748

Further genes annotated to more specific terms (52):
Nfe2l2, Upk2, Whamm, Grn, Phex, Mocs2, Stub1, Hsd17b11, urehr1, Slc7a7, Agtr1a, Adcy6, Slc6a18, Hnf1a, Sprr1b, Slc22a5, Slc6a19, Slc5a2, Fah, Prodh2, Slc14a1, Umod, Hsd11b2, Kcnj10, Sctr,
Myh1, Akr1a1, Hal, Scube3, Mettl16, Hras, Slc12a1, Cybb, Aldh5a1, sar, Cth, Aga, Aprt, Ggt1, Clcn5, Cltrn, Gpr4, Efna4, Slc23a1, Ppp3ca, bh, Slc7a9, Gldc, Akr1b1, Mocs1,
Dbt, Slc5a5

Phenotype: abnormal urine amino acid level
any anomaly in the amount in the urine of a carboxylic acid containing one or more amino groups (-NH2) and a carboxyl (-COOH) group
Identifier: MP:0011468
Parent terms: is a abnormal amino acid level; is a abnormal urine homeostasis
Child terms with annotated genes: aminoaciduria (27); abnormal urine creatinine level (32)
